Organism: Homo sapiens
Source: Human Protein Atlas

Genes (142):
- ACTR3B (actin related protein 3B)
- ACVR1C (activin A receptor type 1C)
- AIFM3 (AIF family member 3)
- ALDH1A3 (aldehyde dehydrogenase 1 family member A3)
- AP3B1 (adaptor related protein complex 3 subunit beta 1)
- ARHGEF28 (Rho guanine nucleotide exchange factor 28)
- ARID3A (AT-rich interaction domain 3A)
- ARMCX2 (armadillo repeat containing X-linked 2)
- ASPG (asparaginase)
- ASPHD1 (aspartate beta-hydroxylase domain containing 1)
- BCAT1 (branched chain amino acid transaminase 1)
- BICDL1 (BICD family like cargo adaptor 1)
- BRINP1 (BMP/retinoic acid inducible neural specific 1)
- C16orf46 (chromosome 16 open reading frame 46)
- C6orf118 (chromosome 6 open reading frame 118)
- CADPS (calcium dependent secretion activator)
- CCDC68 (coiled-coil domain containing 68)
- CCNB3 (cyclin B3)
- CD79B (CD79b molecule)
- CDK1 (cyclin dependent kinase 1)
- CES4A (carboxylesterase 4A)
- CHML (CHM like Rab escort protein)
- CHMP4C (charged multivesicular body protein 4C)
- CLEC16A (C-type lectin domain containing 16A)
- CLTCL1 (clathrin heavy chain like 1)
- CRB3 (crumbs cell polarity complex component 3)
- CSH1 (chorionic somatomammotropin hormone 1)
- CSH2 (chorionic somatomammotropin hormone 2)
- CSHL1 (chorionic somatomammotropin hormone like 1)
- CUL7 (cullin 7)
- DCAF4L1 (DDB1 and CUL4 associated factor 4 like 1)
- DCDC1 (doublecortin domain containing 1)
- DENND2D (DENN domain containing 2D)
- DLGAP2 (DLG associated protein 2)
- DLK1 (delta like non-canonical Notch ligand 1)
- DNAH5 (dynein axonemal heavy chain 5)
- DNAI1 (dynein axonemal intermediate chain 1)
- DNAI2 (dynein axonemal intermediate chain 2)
- DPCD (deleted in primary ciliary dyskinesia homolog (mouse))
- EBNA1BP2 (EBNA1 binding protein 2)
- ELMO3 (engulfment and cell motility 3)
- ELMOD1 (ELMO domain containing 1)
- ENPP1 (ectonucleotide pyrophosphatase/phosphodiesterase 1)
- F2RL1 (F2R like trypsin receptor 1)
- FAH (fumarylacetoacetate hydrolase)
- FAM217A (family with sequence similarity 217 member A)
- FAM217B (family with sequence similarity 217 member B)
- FAM24B (family with sequence similarity 24 member B)
- FHOD3 (formin homology 2 domain containing 3)
- FXYD3 (FXYD domain containing ion transport regulator 3)
- GABRA2 (gamma-aminobutyric acid type A receptor subunit alpha2)
- GAD1 (glutamate decarboxylase 1)
- GH1 (growth hormone 1)
- GH2 (growth hormone 2)
- GHRHR (growth hormone releasing hormone receptor)
- GHSR (growth hormone secretagogue receptor)
- GMPPA (GDP-mannose pyrophosphorylase A)
- GOLGA2 (golgin A2)
- GPHRA (golgi pH regulator A)
- GPR149 (G protein-coupled receptor 149)
- GPR68 (G protein-coupled receptor 68)
- GRB7 (growth factor receptor bound protein 7)
- GREM2 (gremlin 2, DAN family BMP antagonist)
- GRK4 (G protein-coupled receptor kinase 4)
- HAL (histidine ammonia-lyase)
- HID1 (HID1 domain containing)
- HIF3A (hypoxia inducible factor 3 subunit alpha)
- HTATIP2 (HIV-1 Tat interactive protein 2)
- IL12B (interleukin 12B)
- JTB (jumping translocation breakpoint)
- KCNMB2 (potassium calcium-activated channel subfamily M regulatory beta subunit 2)
- KCNS2 (potassium voltage-gated channel modifier subfamily S member 2)
- KIF5C (kinesin family member 5C)
- KIRREL2 (kirre like nephrin family adhesion molecule 2)
- KLRD1 (killer cell lectin like receptor D1)
- LDOC1 (LDOC1 regulator of NFKB signaling)
- LPIN1 (lipin 1)
- LRRC10B (leucine rich repeat containing 10B)
- LURAP1L (leucine rich adaptor protein 1 like)
- LZTR1 (leucine zipper like post translational regulator 1)
- MAGEL2 (MAGE family member L2)
- MAP3K15 (mitogen-activated protein kinase kinase kinase 15)
- MFSD6L (major facilitator superfamily domain containing 6 like)
- MKRN2OS (MKRN2 opposite strand)
- MOCOS (molybdenum cofactor sulfurase)
- MPO (myeloperoxidase)
- MYL10 (myosin light chain 10)
- MYO3B (myosin IIIB)
- NEDD4L (NEDD4 like E3 ubiquitin protein ligase)
- NEXMIF (neurite extension and migration factor)
- NIPAL2 (NIPA like domain containing 2)
- NISCH (nischarin)
- NKX2-2 (NK2 homeobox 2)
- ODF2 (outer dense fiber of sperm tails 2)
- OPN3 (opsin 3)
- OR7A5 (olfactory receptor family 7 subfamily A member 5)
- OR7C1 (olfactory receptor family 7 subfamily C member 1)
- OTOS (otospiralin)
- PAPPA2 (pappalysin 2)
- PKIB (cAMP-dependent protein kinase inhibitor beta)
- PLAGL1 (PLAG1 like zinc finger 1)
- PNMA3 (PNMA family member 3)
- PNMA6A (PNMA family member 6A)
- PRDM8 (PR/SET domain 8)
- PROKR2 (prokineticin receptor 2)
- RCN1 (reticulocalbin 1)
- RELL2 (RELT like 2)
- RFX6 (regulatory factor X6)
- RPH3AL (rabphilin 3A like (without C2 domains))
- RTKN2 (rhotekin 2)
- RXRG (retinoid X receptor gamma)
- SAP130 (Sin3A associated protein 130)
- SCGN (secretagogin, EF-hand calcium binding protein)
- SCN4A (sodium voltage-gated channel alpha subunit 4)
- SEPTIN14 (septin 14)
- SGCD (sarcoglycan delta)
- SHISA7 (shisa family member 7)
- SHISAL2A (shisa like 2A)
- SLC60A1 (solute carrier family 60 member 1)
- SLC7A8 (solute carrier family 7 member 8)
- SLC8B1 (solute carrier family 8 member B1)
- SMCO4 (single-pass membrane protein with coiled-coil domains 4)
- SMIM1 (small integral membrane protein 1 (Vel blood group))
- SMIM22 (small integral membrane protein 22)
- SMPD4 (sphingomyelin phosphodiesterase 4)
- SPIRE2 (spire type actin nucleation factor 2)
- SSR2 (signal sequence receptor subunit 2)
- STXBP2 (syntaxin binding protein 2)
- SUSD4 (sushi domain containing 4)
- SWI5 (SWI5 homologous recombination repair protein)
- SYT13 (synaptotagmin 13)
- SYT7 (synaptotagmin 7)
- TAFA2 (TAFA chemokine like family member 2)
- TBXT (T-box transcription factor T)
- TDRD9 (tudor domain containing 9)
- TIMP4 (TIMP metallopeptidase inhibitor 4)
- TMEM125 (transmembrane protein 125)
- TMEM177 (transmembrane protein 177)
- TRPM5 (transient receptor potential cation channel subfamily M member 5)
- VARS1 (valyl-tRNA synthetase 1)
- VWA5B1 (von Willebrand factor A domain containing 5B1)
- ZNF697 (zinc finger protein 697)

Gene class: Pituitary gland - Somatotropes (cell type enriched in tissue)
